Gene set: GOBP_POSITIVE_REGULATION_OF_SECONDARY_METABOLITE_BIOSYNTHETIC_PROCESS
Species: Homo sapiens
Database: MSigDB 2026.2.Hs, GO biological process
Description: positive regulation of secondary metabolite biosynthetic process
Exact source: GO:1900378

Members (12):
- OPN3 (opsin 3)
- CDH3 (cadherin 3)
- POMC (proopiomelanocortin)
- APPL1 (adaptor protein, phosphotyrosine interacting with PH domain and leucine zipper 1)
- ZEB2 (zinc finger E-box binding homeobox 2)
- TYRP1 (tyrosinase related protein 1)
- GIPC1 (GIPC PDZ domain containing family member 1)
- MC1R (melanocortin 1 receptor)
- ASIP (agouti signaling protein)
- ATP7A (ATPase copper transporting alpha)
- RAB38 (RAB38, member RAS oncogene family)
- PMEL (premelanosome protein)
